Monocytic Leukemia
Homo sapiens, Harmonizome dataset DisGeNET Gene-Disease Associations

Link: https://www.disgenet.org/browser/0/1/0/C0598894
Set type: disease
Association: gene-disease associations curated from genetic association studies
Measurement: genetic association by data aggregation from genome-wide association and other genetic association studies

Genes (69):
- PSMD12 (proteasome 26S subunit, non-ATPase 12)
- EGR1 (early growth response 1)
- BCL2L1 (BCL2 like 1)
- ICAM1 (intercellular adhesion molecule 1)
- SOCS1 (suppressor of cytokine signaling 1)
- BCL10 (BCL10 immune signaling adaptor)
- NPM1 (nucleophosmin 1)
- WT1 (WT1 transcription factor)
- PIK3R3 (phosphoinositide-3-kinase regulatory subunit 3)
- CSF2 (colony stimulating factor 2)
- MPP1 (MAGUK p55 scaffold protein 1)
- PAG1 (phosphoprotein membrane anchor with glycosphingolipid microdomains 1)
- CALM2 (calmodulin 2)
- PICALM (phosphatidylinositol binding clathrin assembly protein)
- CSF1 (colony stimulating factor 1)
- MACROD1 (mono-ADP ribosylhydrolase 1)
- ETS1 (ETS proto-oncogene 1, transcription factor)
- FLT3 (fms related receptor tyrosine kinase 3)
- GATA1 (GATA binding protein 1)
- IL2RA (interleukin 2 receptor subunit alpha)
- SNAP91 (synaptosome associated protein 91)
- TGFB1 (transforming growth factor beta 1)
- CALM3 (calmodulin 3)
- LILRB4 (leukocyte immunoglobulin like receptor B4)
- CYBB (cytochrome b-245 beta chain)
- PTPN11 (protein tyrosine phosphatase non-receptor type 11)
- FSCN1 (fascin actin-bundling protein 1)
- PCBP4 (poly(rC) binding protein 4)
- HLA-DMB (major histocompatibility complex, class II, DM beta)
- VCAM1 (vascular cell adhesion molecule 1)
- TNF (tumor necrosis factor)
- ERG (ETS transcription factor ERG)
- S100A9 (S100 calcium binding protein A9)
- MUC1 (mucin 1, cell surface associated)
- POLG2 (DNA polymerase gamma 2, accessory subunit)
- F3 (coagulation factor III, tissue factor)
- RUNX1 (RUNX family transcription factor 1)
- EIF4E (eukaryotic translation initiation factor 4E)
- CDKN1A (cyclin dependent kinase inhibitor 1A)
- KAT6A (lysine acetyltransferase 6A)
- ABCB1 (ATP binding cassette subfamily B member 1)
- DLD (dihydrolipoamide dehydrogenase)
- CALM1 (calmodulin 1)
- HIF1A (hypoxia inducible factor 1 subunit alpha)
- ITGAL (integrin subunit alpha L)
- KMT2A (lysine methyltransferase 2A)
- CEBPA (CCAAT enhancer binding protein alpha)
- IL1B (interleukin 1 beta)
- HMGB1 (high mobility group box 1)
- TNFRSF1A (TNF receptor superfamily member 1A)
- IDH1 (isocitrate dehydrogenase (NADP(+)) 1)
- MLLT10 (MLLT10 histone lysine methyltransferase DOT1L cofactor)
- FANCB (FA complementation group B)
- CD34 (CD34 molecule)
- CSF1R (colony stimulating factor 1 receptor)
- KLRC4-KLRK1 (KLRC4-KLRK1 readthrough)
- KIT (KIT proto-oncogene, receptor tyrosine kinase)
- FOS (Fos proto-oncogene, AP-1 transcription factor subunit)
- KLRK1 (killer cell lectin like receptor K1)
- CXCL8 (C-X-C motif chemokine ligand 8)
- TLR4 (toll like receptor 4)
- OPN1LW (opsin 1, long wave sensitive)
- CREBBP (CREB binding lysine acetyltransferase)
- TBC1D9 (TBC1 domain family member 9)
- P4HB (prolyl 4-hydroxylase subunit beta)
- THBD (thrombomodulin)
- SLC12A9 (solute carrier family 12 member 9)
- HOXA9 (homeobox A9)
- LEP (leptin)
